Set: WP_TRANSCRIPTION_FACTORS_REGULATE_MIRNAS_RELATED_TO_CARDIAC_HYPERTROPHY
Species: Homo sapiens
Database: MSigDB 2026.2.Hs, WikiPathways
Description: Transcription factors regulate miRNAs related to cardiac hypertrophy
Exact source: WP1559

Members (9):
- STAT3 (signal transducer and activator of transcription 3)
- MYEF2 (myelin expression factor 2)
- PPP3R1 (protein phosphatase 3 regulatory subunit B, alpha)
- AKT2 (AKT serine/threonine kinase 2)
- MIR29A (microRNA 29a)
- RASGRF1 (Ras protein specific guanine nucleotide releasing factor 1)
- TGFB1 (transforming growth factor beta 1)
- NFKB1 (nuclear factor kappa B subunit 1)
- AKT1 (AKT serine/threonine kinase 1)
